# regulation of synaptic transmission, GABAergic (GO:0032228)

Organism: Caenorhabditis elegans
Source: WormEnrichr library GO Biological Process AutoRIF Predicted zscore
Set type: genes predicted for the term from their co-expression with genes already linked to it

Genes (200):
kcnl-1, abts-3, ssr-2, sad-1, nep-26, pde-3, unc-10, flp-9, C26D10.6, ZC581.9, rpy-1, zfh-2, apt-9, unc-1, pitp-1, nlp-8, hif-1, cfi-1, T28D6.5, mfsd-6, lgc-39, hda-4, tbc-16, snt-3, eat-4,
syd-1, kvs-3, rhgf-1, pghm-1, glb-25, unc-7, unc-103, K09E9.4, rab-3, K05F1.6, gbb-1, dmsr-8, gfrl-1, kin-1, madd-4, tyra-3, arcp-1, ida-1, unc-53, kcc-2, olrn-1, gpcp-1, tmc-1, tax-6, Y64G10A.7,
pag-3, nlp-13, dyn-1, tba-5, ptp-3, ccb-1, clip-1, pde-4, daf-5, rimb-1, camt-1, kin-2, Y73F8A.5, mec-1, ilcr-1, dop-2, daf-37, F10E7.9, cmk-1, F54G2.1, ubc-17, cho-1, unc-80, cdka-1, dgk-5,
unc-36, sipa-1, mpz-1, glc-3, trp-2, F19C6.3, unc-9, lin-14, rbf-1, cah-2, amt-3, unc-77, nssp-70, nep-21, cha-1, dop-5, kcnl-2, unc-14, kcnl-3, Y54G2A.26, glb-24, DH11.5, slo-2, npr-7, ptl-1,
pdfr-1, frm-8, tag-180, cest-19, trk-1, cpna-5, H11E01.3, unc-104, ZK265.7, lad-2, frpr-9, exp-2, npr-16, nep-11, sbt-1, nca-2, lim-9, unc-13, frm-3, gbb-2, unc-41, B0198.3, lec-3, cal-4, nlp-14,
T12A7.2, cab-1, klp-4, npr-18, lev-10, inx-1, lge-1, unc-43, ckr-2, clh-2, dop-6, dgk-3, aex-3, qui-1, egl-10, H01G02.3, unc-58, mgl-3, F54C9.7, pll-1, F32B5.7, jip-1, sue-1, prhg-1, tom-1,
mig-39, unc-73, lgc-56, lgc-58, fmil-1, snt-4, plx-2, egl-21, twk-17, zig-5, pde-1, T28D6.4, egl-2, ncx-4, unc-79, bug-1, nrx-1, unc-2, slo-1, C29H12.6, dop-1, C03H5.6, VM106R.1, unc-18, twk-2,
syg-1, pdf-1, rgs-6, sol-1, plc-1, W05H12.1, gpa-7, sul-2, nrsn-1, flp-1, acy-2, tbc-8, jnk-1, srsy-2, shl-1, H10E21.5, seb-3, F21D12.3, marc-5, npr-2, dgk-1, F28E10.1, egl-8, tpa-1, gar-2
